Organism: Mus musculus
Source: Enrichr library MGI Mammalian Phenotype 2017
Set type: genes associated with a phenotype

Genes (12):
- Adgrf5 (adhesion G protein-coupled receptor F5)
- Bmper (BMP-binding endothelial regulator)
- Cebpa (CCAAT/enhancer binding protein alpha)
- Cldn18 (claudin 18)
- Errfi1 (ERBB receptor feedback inhibitor 1)
- Fstl1 (follistatin-like 1)
- Hoxa5 (homeobox A5)
- Igf1 (insulin-like growth factor 1)
- Lipa (lipase A, lysosomal acid type)
- Nr3c1 (nuclear receptor subfamily 3, group C, member 1)
- Sftpc (surfactant associated protein C)
- Sftpd (surfactant associated protein D)

Set: MP:0010810 increased type II pneumocyte number
